Gene list: Fetal macrosomia
Species: Homo sapiens
Database: Enrichr library Rare Diseases AutoRIF Gene Lists
Set type: genes associated with a disease
Resource: https://amp.pharm.mssm.edu/geneshot/

Genes (268):
OAT APP CIC AGT NGF LAT SREBF1 AGA SP1 CFP EGFR CLDN1 APOM MKI67 PTH BCL2 AIDA MYC LPL LGALS13 PIGF POMC NBAS PAEP IGFBP3
SRL FBLN5 PGR MSC BCR BIRC7 PRKD1 CDKN1C ADM BCL2L11 BCL2L1 XIAP HLA-C IGF2R NOD1 FGA GLA CHIA FGFR1 TXNDC5 IGF1R MMP2 C6 OFD1 ARHGEF1
APC CD34 DIS3 FLT1 AK1 TCF7L2 AFP PHLDB2 RB1 IGFBP1 IDS CPXM2 KDR FABP4 MTOR NTN1 HRAS CASP5 FANCC KARS1 GHR NUCLEOLIN CAST IRS2 RETN
MNT STAR CIT PGM1 SMS NAMPT LRP2 GCK FH ABO FOLR1 MAP2K1 CAV1 ROCK1 GNAS GH2 RBP4 VIP STH PGD COL3A1 MAP2K2 TTN POLE DAPK1
ARHGEF9 SOD1 CD36 GBE1 OLAH PFAS KCNJ11 HP FGF2 EGF RAF1 SMAD4 MAL ADA CHAD AVP CFLAR SHBG KCNQ1 PDF MCL1 MSTN NDP FABP3 ST7
STS HBD FTO CRH NTN4 GHRL PGF ENHO ADAM12 GRB10 FUT4 ICAM1 TNFRSF25 DROSHA NOS3 BPI GLI3 RB1CC1 GCH1 APOA1 BCL10 PKD2 SLC2A9 SLC2A4 IVD
CRP ARHGEF11 BAX GPC3 RHO SPTB TXN LIPG EPM2A KIR2DL1 FTL MARCO DBP HNF1A HBA1 RPS6 PCBP1 CASP3 IGF1 FLT4 GLUD1 ACACA TTPA PTX3 SRI
AGRP ACP1 CDA CPD HADH KIR2DS5 CASP4 LCT PEA15 NOX4 VEGFA NNT LIPA C2 APCS PTCH1 SLC2A1 RFC1 NSD1 PIKFYVE MBL2 IRS1 FGR IL1RN HNF4A
SIX3 BDNF KY EDA PDGFRB PTPN11 ZIC2 BTC PKHD1 BIRC5 AHR DIS3L2 HDAC1 BAD SLC38A4 BMAL1 LEPR IL6 EPO DDC CACNA1D LARS1 PIP APOB STAT3
MLNR TNF BRAF GAN KIT F2 HEYL LCAT CPM ASL BIRC6 REN IGF2 ADIPOR2 WT1 SLC2A3 SP4 LRP1 M6PR GALE ABCC8 GEM GIP KIR2DS1 TG
SHH GPX1 STX16 INSR COIL ADIPOQ DICER1 SCT SLC27A1 FNDC5 C5 CAD OPHN1 LEP FAS C3 APOE INS
